Organism: Homo sapiens
Source: Harmonizome dataset Pathway Commons Protein-Protein Interactions
Set type: interacting protein
Association: protein-protein associations from low-throughput or high-throughput protein-protein interaction data
Measurement: association by data aggregation

Genes (11):
- ATR (ATR checkpoint kinase)
- BRCA1 (BRCA1 DNA repair associated)
- BRCA2 (BRCA2 DNA repair associated)
- LIG4 (DNA ligase 4)
- PABPC1 (poly(A) binding protein cytoplasmic 1)
- REC8 (REC8 meiotic cohesin complex component)
- SMC1A (structural maintenance of chromosomes 1A)
- SMC1B (structural maintenance of chromosomes 1B)
- SMC3 (structural maintenance of chromosomes 3)
- SUMO2 (small ubiquitin like modifier 2)
- TP53 (tumor protein p53)

Set: SYCP3
synaptonemal complex protein 3. This gene encodes an essential structural component of the synaptonemal complex. This complex is involved in synapsis, recombination and segregation of meiotic chromosomes. Mutations in this gene are associated with azoospermia in males and susceptibility to pregnancy loss in females. Alternate splicing results in multiple transcript variants that encode the same protein. [provided by RefSeq, May 2010] (NCBI Entrez Gene Database, 50511)
Link: http://www.ncbi.nlm.nih.gov/gene/50511
